TG(15:0/20:2n6/16:1(9Z))
Homo sapiens, Harmonizome dataset HMDB Metabolites of Enzymes

Link: http://www.hmdb.ca/metabolites/HMDB43460
Set type: metabolite
Association: protein-metabolite associations by manual literature curation
Measurement: association by literature curation

Genes (34):
- LIPG (lipase G, endothelial type)
- CPT2 (carnitine palmitoyltransferase 2)
- CES1 (carboxylesterase 1)
- APOA1 (apolipoprotein A1)
- LIPA (lipase A, lysosomal acid type)
- APOB (apolipoprotein B)
- MGLL (monoglyceride lipase)
- APOE (apolipoprotein E)
- APOA5 (apolipoprotein A5)
- APOC3 (apolipoprotein C3)
- PNLIPRP2 (pancreatic lipase related protein 2 (gene/pseudogene))
- SLC27A1 (solute carrier family 27 member 1)
- LIPC (lipase C, hepatic type)
- LIPF (lipase F, gastric type)
- MOGAT1 (monoacylglycerol O-acyltransferase 1)
- CETP (cholesteryl ester transfer protein)
- DGAT2 (diacylglycerol O-acyltransferase 2)
- CPT1B (carnitine palmitoyltransferase 1B)
- PLB1 (phospholipase B1)
- PNLIP (pancreatic lipase)
- LPL (lipoprotein lipase)
- DGAT1 (diacylglycerol O-acyltransferase 1)
- CD36 (CD36 molecule (CD36 blood group))
- MTTP (microsomal triglyceride transfer protein)
- MOGAT2 (monoacylglycerol O-acyltransferase 2)
- PNPLA4 (patatin like domain 4, phospholipase and triacylglycerol lipase)
- PNPLA3 (patatin like domain 3, 1-acylglycerol-3-phosphate O-acyltransferase)
- CPT1A (carnitine palmitoyltransferase 1A)
- CEL (carboxyl ester lipase)
- P4HB (prolyl 4-hydroxylase subunit beta)
- PNLIPRP1 (pancreatic lipase related protein 1)
- MOGAT3 (monoacylglycerol O-acyltransferase 3)
- LIPE (lipase E, hormone sensitive type)
- APOA4 (apolipoprotein A4)
